Organism: Arabidopsis thaliana
Source: Gene Ontology annotations
Aspect: molecular function
Evidence codes: IDA direct assay

Genes annotated directly (1):
- ANTR2 (Major facilitator superfamily protein): enables, IDA PMID:25557369

GO term: L-ascorbic acid transmembrane transporter activity
Enables the transfer of L-ascorbate from one side of a membrane to the other. L-ascorbate, (2R)-2-[(1S)-1,2-dihydroxyethyl]-4-hydroxy-5-oxo-2,5-dihydrofuran-3-olate, is vitamin C and has co-factor and anti-oxidant activities in many species.
Identifier: GO:0015229
Synonyms: L-ascorbate transporter activity; vitamin C transporter activity
Parent terms: is a monosaccharide transmembrane transporter activity; is a carboxylic acid transmembrane transporter activity; is a vitamin transmembrane transporter activity
